Organism: Candida tropicalis MYA-3404
Source: Gene Ontology annotations
Aspect: molecular function
Evidence codes: IEA electronic annotation

Genes annotated directly (3):
- EST1 (Est1p): enables, IEA
- CHS4 (Chs4p): enables, IEA
- LYS5 (holo-): enables, IEA

Further genes annotated to more specific terms (18):
BUD2 BEM2 IQG1 RGD1 SST2 RRD1 IRA2 CTRG_03079 BEM3 CTRG_06216 MOB2 POL30 RGA2 TSC2 CTRG_03949 TIP41 LRG1 AGE3

GO term: enzyme activator activity
A molecular function regulator that increases a catalytic activity.
Identifier: GO:0008047
Parent terms: is a enzyme regulator activity; is a molecular function activator activity
Child terms with annotated genes: GTPase activator activity (11); kinase activator activity (3); phosphatase activator activity (3); DNA polymerase processivity factor activity (1)
